Organism: Homo sapiens
Source: Enrichr library Rare Diseases AutoRIF ARCHS4 Predictions
Set type: genes associated with a disease
Resource: https://amp.pharm.mssm.edu/geneshot/

Genes (200):
A1CF, AADAC, ABCB11, ABCB4, ABCC6, ABCG5, ABCG8, ACOT12, ACOX2, ACSM2A, ACSM2B, ACSM5, ADH1A, ADH1B, ADH4, ADH6, AFM, AGXT, AGXT2, AKR1C4, AKR1C8, ALB, ALDH1L1, ALDH4A1, AMBP,
ANG, ANGPTL3, APCS, APOA5, APOC1, APOC2, APOC3, APOC4-APOC2, APOF, APOH, AQP2, ARG1, ASGR2, BAAT, BHMT, BHMT2, BTN1A1, C1RL, C1S, C2, C3, C3P1, C4A, C4B, C4BPA,
C4B_2, C5, C6, C8A, C8B, C9, CDH16, CES1, CFB, CFH, CFHR2, CFHR3, CFHR4, CFHR5, CFI, CHRDL2, CIDEA, CLCNKA, CLDN8, COBLL1, CP, CPB2, CSN1S1, CSN1S2AP, CSN2,
CSN3, CYP2A6, CYP2B6, CYP2C18, CYP2C19, CYP2C8, CYP2C9, CYP2E1, CYP4A11, CYP4A22, CYP4F2, CYP8B1, DMGDH, DPYS, EGF, EHHADH, ELF5, ENTPD5, EPHX1, F11, F13B, F2, F9, FCN2, FGA,
FGB, FGG, FGL1, FMO3, FMO5, FTCD, G6PC1, GATM, GBP7, GCKR, GJB1, GLYAT, GLYATL1, GYS2, H6PD, HABP2, HAO1, HAO2, HGD, HNF4A, HP, HPD, HPN, HPR, HPX,
HRG, HSD17B6, INHBC, ITIH1, ITIH3, ITIH4, KCNJ1, KNG1, LALBA, LPA, MAT1A, MBL2, MST1, MST1L, MTND4P20, NAT2, NAT8, NR1H4, NR1I2, OLAH, ORM1, ORM2, OTC, PAH, PC,
PCK1, PCSK6, PLG, PLGLB2, PON1, PROC, PRODH2, RBP5, RGN, RP11-400G3.5, RP4-608O15.3, RP5-966M1.6, SAA4, SEC16B, SELENOP, SERINC2, SERPINA1, SERPINA4, SERPINC1, SERPIND1, SERPINF2, SERPING1, SHMT1, SLC12A1, SLC17A1,
SLC22A1, SLC22A7, SLC25A47, SLC28A1, SLC2A2, SLC34A1, SLC38A3, SLC39A14, SLCO1B1, SULT2A1, TAT, TDO2, TF, TMPRSS6, TMT1A, UGT1A3, UGT1A4, UGT1A9, UGT2B10, UGT2B15, UGT2B4, UGT2B7, UMOD, UROC1, VTN

Set: Xanthinuria type 2
